microRNA set: Serpinb5
Species: Mus musculus
Database: miEAA, miRTarBase mature

microRNAs (2):
- mmu-miR-1843b-5p
- mmu-miR-3057-5p
